# regulation of cell shape

Organism: Candida parapsilosis CDC317
Source: Gene Ontology annotations
Aspect: biological process
Evidence codes: IEA electronic annotation

Any process that modulates the surface configuration of a cell.

Genes annotated directly (1):
- SAC7 (Sac7p): acts upstream of or within, IEA

Further genes annotated to more specific terms (16):
ARC18, BEM1, CAS4, CBK1, CDC24, CDC42, CKA1, CPAR2_108840, CPAR2_704020, CST20, KIN2, MOB2, PKC1, RAS1, RHO1, SOG2

Identifier: GO:0008360
Parent terms: is a regulation of cell morphogenesis; is a regulation of biological quality
Child terms with annotated genes: regulation of direction of cell growth (2); establishment or maintenance of cell polarity regulating cell shape (6); regulation of establishment or maintenance of cell polarity regulating cell shape (9)
